# Neurogenic Urinary Bladder

Organism: Homo sapiens
Source: DisGeNET, all sources
Class: Disease or Syndrome

Score 0.3 or more (1):
CHRM2

Score 0.1 to 0.3 (27):
- NGF (nerve growth factor)
- GJA1 (gap junction protein alpha 1)
- COL6A1 (collagen type VI alpha 1 chain)
- EEF1A2 (eukaryotic translation elongation factor 1 alpha 2)
- GBE1 (1,4-alpha-glucan branching enzyme 1)
- MNX1 (motor neuron and pancreas homeobox 1)
- ATXN3 (ataxin 3)
- SNCA (synuclein alpha)
- TBCD (tubulin folding cofactor D)
- WFS1 (wolframin ER transmembrane glycoprotein)
- PEX3 (peroxisomal biogenesis factor 3)
- ARNT2 (aryl hydrocarbon receptor nuclear translocator 2)
- COG5 (component of oligomeric golgi complex 5)
- FARS2 (phenylalanyl-tRNA synthetase 2, mitochondrial)
- ATP13A2 (ATPase cation transporting 13A2)
- FBXO7 (F-box protein 7)
- ACER3 (alkaline ceramidase 3)
- VPS11 (VPS11 core subunit of CORVET and HOPS complexes)
- ALG1 (ALG1 chitobiosyldiphosphodolichol beta-mannosyltransferase)
- ELOVL1 (ELOVL fatty acid elongase 1)
- FA2H (fatty acid 2-hydroxylase)
- EHMT1 (euchromatic histone lysine methyltransferase 1)
- VANGL1 (VANGL planar cell polarity protein 1)
- COG7 (component of oligomeric golgi complex 7)
- MTFMT (mitochondrial methionyl-tRNA formyltransferase)
- EBF3 (EBF transcription factor 3)
- CISD2 (CDGSH iron sulfur domain 2)

Score below 0.1, mostly text-mined (15):
AMBP, VUR, ADRB3, BDNF, CD38, ERBB3, HIF1A, LEP, NTF3, TGFB1, TWIST1, ZNF35, BCL2L10, WDHD1, C9orf72

UMLS: C0005697
